# coronary sinus valve morphogenesis

Organism: Canis lupus familiaris
Source: Gene Ontology annotations
Aspect: biological process
Evidence codes: IEA electronic annotation

The process in which the structure of the coronary sinus valve is generated and organized.

Genes annotated directly (1):
- NOTCH1 (notch receptor 1): involved in, IEA

Identifier: GO:0003182
Parent terms: is a heart valve morphogenesis; part of coronary sinus valve development
